HOXB6 (homeobox B6)
Homo sapiens, ChEA3 tissue library, adipose

Content: genes co-expressed with the factor in samples of this tissue

Co-expressed genes (300):
CITED1, KLHL10, ALDH3B2, PRSS50, RTL9, NR1H3, ACY1, ITIH1, STAR, RP11-573D15.1, AP3B2, LGALS12, FNDC11, KCNK7, SLC2A6, PDE1B, XPNPEP1, AOC2, RXRG, GLYCTK, FRMD8, ALAS1, RAC3, NSDHL, RP11-278L15.6,
SSTR3, MKNK2, RAB19, YARS2, LETM1, SLC25A1, TALDO1, CHIAP2, AMBRA1, ASS1P9, EIF4A1P4, HOMEZ, DDX28, FCRLB, STK32C, MIEF1, CCDC85B, PCYT2, MRPS16, APOC1P1, KRT79, RP5-994D16.12, COX10, AQP11, HOXB8,
MVD, RRP9, CDH22, ASS1, ESRRA, MTRNR2L5, UFSP1, PRKAR2A, GAS2L2, CAPN5, UQCRFS1P1, ACLY, TMIGD2, RP11-261C10.8, HACD1, ACSF2, LARS2, SCAMP5, FNDC4, SHBG, ALDH1B1, VPS37D, BSCL2, LRRN4CL, KLHDC8B,
CHP1, RP11-234B24.6, MTFP1, PANK1, ACAT2, RP11-395P16.1, MTRNR2L4, TST, POLR1E, PYCR3, POLD2, C1orf53, SARS2, MRPL37, BBOX1, ADISSP, EBP, GRPEL1, TLCD1, ABCC11, ATP5F1AP2, EEF1GP1, RP11-231P20.6, DNAJA3, STARD7,
DDX49, HSPA8P8, RP11-343H5.4, TAS1R3, DDIT4L, APRT, UGT1A4, PDSS1, EARS2, RPS2P32, IZUMO4, LETM1P2, FITM2, VANGL1, ZBTB42, MVK, DEAF1, CLPB, TMEM53, CLTCL1, FLVCR2, PKD2L1, SLC25A22, MPC2, RP11-500M8.7,
PNPO, NUDT19, THEM6, RP5-862K6.4, UROS, HACL2, CAMK1, FASTKD5, ATP10A, GPER1, FAM151A, MMAB, VAX2, ALDOA, ACSS2, AP5S1, HYAL3, TWF2, MOGAT1, ISOC2, HAVCR1, PLCXD1, ANKRD9, GCAT, AFG3L2,
RPP40, MRM3, TRAP1, DESI1, FAR2, CIMAP1C, CIDECP1, RP11-889L3.4, LBHD1, ACAD8, RP11-302I18.1, H3C4, EI24, IFI27L1, SRMS, MARS2, UTP4, ARMC6, FASTKD4, UQCC3, DUS2, ECSIT, PCCB, TPGS1, RP11-405L18.4,
HROB, CTC-260F20.3, RP11-350J20.9, RP1, C14orf180, RIMS4, PCK1, SPHK2, ARIH2OS, PRELID1P1, MTCO2P22, EIPR1, SYN2, PLCD1, RP11-613M10.8, HSPA8P1, LPCAT3, COQ9, RPL12P8, FBXO46, POMGNT1, AIMP2, DCTN4, PARS2, PAX3,
PHB1, BEST1, COA4, ABHD8, MRPL44, SLC25A13, C1QBP, ECE2, ABHD14A, GLRX2, RAP1GDS1, LLFOS-48D6.2, GSTZ1, MCRIP2, PDSS2, TIMM13, OXSM, HSPA8P5, NOTO, ACADS, TMX2P1, VPS25, PIERCE1, CLMN, MRPL30,
RPL39P5, SLC9A6, OPLAH, JMJD4, SLC66A2, UQCC1, SNTA1, SLC25A20, ANKRD13B, CYCSP45, RP11-382M14.1, PEX19, AC004556.1, C1orf50, MRPS27, TIMM44, RPUSD2, TRUB2, EEF1A1P22, HMGCS2, TOMM5, TTLL12, ANKRD24, HADHA, SNX19P3,
NLE1, FANCE, AGT, KLHL18, RPS18P12, SLC25A52, QRICH2, CDK5, RP4-765C7.2, FCRLA, TP53RK, RP11-463D19.2, AK4P1, CTA-351J1.1, COQ2, MCCC2, DOLK, TUB, ZNF672, TMX2, AKAP5, AL513412.1, ZNF837, IDI1, ATP5MF-PTCD1,
TRPM1, NECAB3, UNC13B, VILL, MRO, MRPS18A, DOLPP1, EEF1A1P26, ESPNL, APEH, AC007325.4, TTI1, CPT2, TARS2, MRPS11, NHLRC1, OGFR, RSPH9, C19orf67, ABHD15, TRIM35, HSPA8P9, SLC67A2, RP11-80H5.5, COA3
